# antigen processing and presentation of lipid antigen via MHC class Ib

Organism: Rattus norvegicus
Source: Gene Ontology annotations
Aspect: biological process
Evidence codes: ISO sequence orthology

The process in which an antigen-presenting cell expresses lipid antigen in association with an MHC class Ib protein complex on its cell surface, including lipid extraction, degradation, and transport steps for the lipid antigen both prior to and following assembly with the MHC protein complex. The lipid antigen may originate from an endogenous or exogenous source of lipid. Class Ib here refers to non-classical class I molecules, such as those of the CD1 family.

Genes annotated directly (1):
- Abcc1 (ATP binding cassette subfamily C member 1): acts upstream of or within, ISO

Further genes annotated to more specific terms (3):
- Ap3b1 (adaptor related protein complex 3 subunit beta 1)
- Ap3d1 (adaptor related protein complex 3 subunit delta 1)
- Cd1d1 (CD1d1 molecule)

Identifier: GO:0048003
Synonyms: antigen presentation, lipid antigen; lipid antigen processing and presentation via MHC class Ib
Parent terms: is a antigen processing and presentation via MHC class Ib
Child terms with annotated genes: antigen processing and presentation, endogenous lipid antigen via MHC class Ib (1); antigen processing and presentation, exogenous lipid antigen via MHC class Ib (3)
